microRNA set: regulation of intestinal absorption (GO:1904478)
Species: Mus musculus
Database: miEAA, GO Annotations indirect mature

microRNAs (4):
mmu-miR-1954 mmu-miR-30e-5p mmu-miR-883a-3p mmu-miR-883b-3p
